microRNA set: VEZT
Species: Homo sapiens
Database: miEAA, NPInter mature

microRNAs (106):
- hsa-miR-127-5p
- hsa-miR-92a-1-5p
- hsa-miR-301a-3p
- hsa-miR-4458
- hsa-miR-302b-3p
- hsa-miR-520d-5p
- hsa-miR-29b-1-5p
- hsa-miR-664a-3p
- hsa-miR-1236-3p
- hsa-miR-593-3p
- hsa-miR-200a-3p
- hsa-miR-30a-3p
- hsa-miR-1251-5p
- hsa-miR-3156-5p
- hsa-miR-605-5p
- hsa-miR-298
- hsa-miR-130b-3p
- hsa-miR-101-3p
- hsa-miR-302a-3p
- hsa-miR-205-3p
- hsa-miR-31-3p
- hsa-miR-520b-3p
- hsa-miR-569
- hsa-miR-548c-3p
- hsa-miR-30e-3p
- hsa-miR-520a-5p
- hsa-miR-548h-5p
- hsa-miR-548b-3p
- hsa-miR-4274
- hsa-miR-4294
- hsa-miR-302c-3p
- hsa-miR-559
- hsa-miR-302e
- hsa-miR-373-3p
- hsa-miR-618
- hsa-miR-93-3p
- hsa-miR-191-3p
- hsa-miR-196a-3p
- hsa-miR-106a-3p
- hsa-miR-548w
- hsa-miR-519d-3p
- hsa-miR-548j-5p
- hsa-miR-367-3p
- hsa-miR-1289
- hsa-miR-1912-3p
- hsa-miR-2053
- hsa-miR-2276-3p
- hsa-miR-22-3p
- hsa-miR-579-3p
- hsa-miR-520c-3p
- hsa-miR-7-2-3p
- hsa-miR-25-3p
- hsa-miR-186-3p
- hsa-miR-649
- hsa-miR-3198
- hsa-miR-548u
- hsa-miR-137-3p
- hsa-miR-548q
- hsa-miR-548k
- hsa-miR-98-5p
- hsa-miR-1287-5p
- hsa-miR-548i
- hsa-miR-454-3p
- hsa-miR-379-3p
- hsa-miR-519e-3p
- hsa-miR-19a-3p
- hsa-miR-3065-3p
- hsa-miR-372-3p
- hsa-miR-548d-3p
- hsa-miR-30d-3p
- hsa-miR-302d-3p
- hsa-miR-520e-3p
- hsa-miR-144-3p
- hsa-miR-92b-3p
- hsa-miR-146a-3p
- hsa-miR-548a-5p
- hsa-miR-553
- hsa-miR-196b-3p
- hsa-miR-520d-3p
- hsa-miR-545-3p
- hsa-miR-211-5p
- hsa-miR-606
- hsa-miR-4500
- hsa-miR-20b-3p
- hsa-miR-363-5p
- hsa-miR-130a-3p
- hsa-miR-106b-3p
- hsa-miR-486-3p
- hsa-miR-665
- hsa-miR-204-5p
- hsa-miR-548s
- hsa-miR-520a-3p
- hsa-miR-127-3p
- hsa-miR-141-3p
- hsa-miR-1227-3p
- hsa-miR-3128
- hsa-miR-301b-3p
- hsa-miR-512-3p
- hsa-miR-16-1-3p
- hsa-miR-1827
- hsa-miR-4309
- hsa-miR-3666
- hsa-miR-19b-1-5p
- hsa-miR-4295
- hsa-miR-219a-5p
- hsa-miR-526b-3p
